Organism: Homo sapiens
Source: ChEA3, ARCHS4 co-expression library
Content: the 300 genes whose expression follows the factor's most closely across public RNA-seq samples

Co-expressed genes (300):
CYBA, EMP3, NAPA, OAZ1, HLA-E, SHKBP1, RNH1, GPSM3, ARPC1B, ZYX, TAGLN2, HLA-A, RHOG, TSPO, MGAT1, LAPTM5, RAB5C, DPP7, EFHD2, MVP, TWF2, NUCB1, ARHGAP45, TGFB1, ANXA11,
TCIRG1, OGFR, LSP1, RIN3, TALDO1, ADGRE5, GNAI2, LIMD2, RAC2, RAB1B, LRP10, TOM1, FERMT3, MAF1, SBNO2, SIPA1, EGLN2, NINJ1, EHD1, HLA-B, TRABD, R3HDM4, CSK, GMIP, WBP2,
TNFRSF1A, PLEKHO2, S1PR4, ICAM3, TAP1, GRK2, STXBP2, GNB2, ARAF, GRN, ABTB1, ADAM8, SDF4, ZBTB7B, TNFRSF14, PPP1R18, MAP3K11, MBOAT7, PILRA, VASP, EHBP1L1, UNC13D, PNPLA6, STK40, PPP4C,
ARHGEF1, BCL3, SPI1, ARAP1, CNPPD1, FBXW5, PARP10, DBNL, GSDMD, AP5Z1, HLA-C, FMNL1, GRK6, ABHD17A, SUN2, CCND3, RNF166, PBXIP1, HCLS1, ARHGAP4, WAS, YPEL3, COPE, WDR1, PSMB10,
CORO1A, LGALS9, PPP6R1, TNFRSF1B, HCK, CD53, CHMP1A, ARHGAP27, ARRB2, PTPN6, PIM3, RGS19, RARA, SLC75A1, MAN2B1, CORO1B, RBM42, CYTH4, ITGB2, TMBIM1, COTL1, CTDSP1, TMEM259, STAT6, SASH3,
NCF4, PKN1, IKBKG, CEBPB, SHARPIN, SHISA5, DOK3, FCGRT, CNPY3, ADRM1, LY6E, IRF9, RPS6KA1, RALY, RBM38, CFP, UNC93B1, GPX1, MOB2, PFN1, CAPN1, NOP53, LMAN2, TLE5, RELB,
TNIP1, ARRDC2, FLOT2, ARF1, CAPZB, ADORA2A, RAB35, TYROBP, DOK1, LMF2, CD37, TBC1D10C, RAB11B, RASGRP2, PLEKHM2, TFE3, CYTH1, EML3, IMPDH1, DRAP1, RNF167, MED25, FXYD5, ELL, ZNF865,
ATP6V0C, SLC66A2, ARL6IP4, CLCN7, FBRS, BAK1, SCAMP2, NADK, MAP2K3, AQP9, EEF1D, CAPG, IRF7, MYO1G, OSCAR, RAB43, FLOT1, DNM2, SZRD1, MYO1F, NCF1C, STX11, PFKL, LITAF, FGD3,
STK10, IFI35, RGS14, SECTM1, RASAL3, GNA15, TMC6, TYK2, SMAP2, TSSC4, MOB3A, KLF2, BAX, SYNGR2, PXN, PARVG, NECAP2, SH3BP1, PRKCD, RASA3, ELF4, ARHGAP30, DEF6, SPSB3, LRCH4,
CORO7, TYMP, ARID5A, KEAP1, LRRC25, VPS51, SQOR, GRINA, AP5B1, GUK1, WDR81, TSC22D4, FLII, EIF3G, CTSA, IRF1, MFNG, FURIN, RNF126, ESRRA, DNASE1L1, MED15, TMED9, KCNAB2, DOK2,
FGR, DCAF15, SELL, IL16, PTPRCAP, LILRB3, WIPF1, CFL1, CLPTM1, FPGS, NFKB2, FTH1, BST2, HPS1, GET3, ARPC4, JUNB, PPP1R9B, DAZAP2, CARD19, PLEK, RASSF5, SH3BP5L, CPTP, MYD88,
NFE2, CD68, PPP1R12C, DPEP2, RAD23A, RHOT2, MAPKAPK3, CSNK1G2, TRADD, NFAM1, MYO9B, MSN, WDTC1, ARHGDIA, STX10, TMEM109, PSAP, FASTK, UBAP1, RBCK1, APH1A, ABCD1, ELOVL1, LYL1, ZC3H12A

Transcription factor: NR1H2 (nuclear receptor subfamily 1 group H member 2)
